Organism: Caenorhabditis elegans
Source: Gene Ontology annotations
Aspect: cellular component
Evidence codes: IBA biological aspect of ancestor; IEA electronic annotation

Genes annotated directly (1):
- rfc-1: part of, IEA

Genes annotated directly: part of, IBA (4):
F44B9.8, rfc-2, rfc-3, rfc-4

GO term: DNA replication factor C complex
A complex that loads the DNA polymerase processivity factor proliferating cell nuclear antigen (PCNA) onto DNA, thereby permitting processive DNA synthesis catalyzed by DNA polymerase. In eukaryotes the complex consists of five polypeptides.
Identifier: GO:0005663
Synonyms: activator 1 complex; RFC complex
Parent terms: is a protein-containing complex; part of replication fork
